Gene list: IFT172
Species: Homo sapiens
Database: Harmonizome dataset NURSA Protein-Protein Interactions
Description: intraflagellar transport 172. This gene encodes a subunit of the intraflagellar transport subcomplex IFT-B. Subcomplexes IFT-A and IFT-B are necessary for ciliary assembly and maintenance. Mutations in this gene have been associated with skeletal ciliopathies, with or without polydactyly, such as such short-rib thoracic dysplasias 1, 9 or 10. [provided by RefSeq, Mar 2014] (NCBI Entrez Gene Database, 26160)
Link: http://www.ncbi.nlm.nih.gov/gene/26160
Set type: interacting protein
Association: protein-protein associations by co-occurrence of proteins in complexes recovered using IP-MS
Measurement: protein complex by immuno-precipitation followed by mass spectrometry

Genes (9):
- LRRC10 (leucine rich repeat containing 10)
- RNF123 (ring finger protein 123)
- PRSS55 (serine protease 55)
- PTEN (phosphatase and tensin homolog)
- NKAIN3 (sodium/potassium transporting ATPase interacting 3)
- UBQLN4 (ubiquilin 4)
- TCEA1 (transcription elongation factor A1)
- MINK1 (misshapen like kinase 1)
- ARMC3 (armadillo repeat containing 3)
